Organism: Homo sapiens
Source: Enrichr library Rummagene signatures
Set type: gene sets mined from supplementary tables of open-access papers
Resource: https://rummagene.com/

Labelled down (268):
ABRACL, ADRM1, AGR2, AKR1A1, ANXA6, AP1B1, ARHGDIA, ARHGEF10L, ARHGEF16, ARL3, ARMCX3, ASNS, ASS1, ATP5MF, BCLAF1, BSG, CA2, CAPRIN1, CBX1, CBX3, CCDC6, CCNI, CCT2, CDK1, CDK5,
CDV3, CFDP1, CISD2, CKMT1A, CKMT1B, CLTA, CNOT12, CNTNAP4, COX6B1, COX6C, COXFA4, CPT1A, CRIP2, CRKL, CSDE1, CSK, CSNK1A1, CTSD, CXCL10, DARS2, DCPH1, DCTN1, DDAH1, DDX21, DDX24,
DDX39A, DIAPH1, DLAT, DNAJA1, DNASE2, DNM1L, DPM1, DPP3, EEF1A1, EEF1A1P5, EEF1A2, EFHD1, EGFL7, EIF2S1, EIF3A, EIF3C, EIF3CL, EIF3E, EIF3F, EIF3M, EIF4A1, EIF4B, EMD, EPCAM, FDXR,
FKBP4, FUZ, GATA3, GDI1, GET4, GGCT, GJA8, GLRX3, GNL1, GNPDA2, GSE1, GSTM1, GSTM2, GSTM3, GSTM5, GSTZ1, GTF3C1, H1-10, HAGH, HDGFL2, HEBP2, HK1, HMGB1, HMGB3, HNRNPAB,
HPCA, HSP90AB1, HSP90AB3P, HSPA8, HSPBP1, HSPH1, IDE, IGSF3, ILK, IPO5, ISOC1, ITPK1, KIFBP, KPNA2, KRT18, KRT8, KYNU, LCT, LMAN2, LMNB1, LMNB2, LSG1, LUC7L2, MACIR, MAGED2,
MANF, MAT2B, MED1, MRGBP, MRPS28, MTPN, MYH10, MYH9, NACA, NCAPD2, NCOR2, NDUFA5, NDUFS1, NDUFS5, NDUFS7, NDUFV1, NDUFV2, NHERF1, NOLC1, NPM1, NRDC, NSUN2, NT5DC1, NTMT1, NUCB2,
NUDT1, NUP62, OGA, PCBP1, PCNP, PDHA1, PFDN1, PFDN5, PHB1, PHB2, PHGDH, PLAA, PLS3, PMVK, PODXL, POLE3, POP4, PPIL1, PPP1R10, PPP2CA, PPP2R5D, PRPF6, PSIP1, PSKH1, PSMC6,
PTMS, PTPN1, PUF60, RAD50, RANBP1, RAVER1, RHOC, RRM2, RSU1, RTF2, S100A16, SAMD4B, SARS1, SCD, SDC4, SEC23B, SEC23IP, SEC63, SELENBP1, SEMA4F, SERF2, SET, SETSIP, SGTA, SH3BGRL,
SHTN1, SIM1, SLC12A2, SLC25A24, SLC35B2, SLC3A2, SLC52A1, SLC52A2, SLC7A5, SNAP29, SORD, SOWAHD, SPARCL1, SPC24, SRRM2, STARD10, STMN1, STOML2, STRAP, STRBP, STUB1, STX12, TACO1, TAF1A, TATDN1,
TBC1D8B, TBCA, TBCB, TFF1, TMEM205, TMPO, TOMM22, TOMM34, TPD52L1, TPI1, TPM3, TPT1, TPT1P8, TRIM28, TTC39A, TUBA1C, TUBGCP2, TXN, UBE2L3, UBE2L5, UFM1, UGDH, USP5, VAMP7, VCP,
VDAC2, VTA1, WASHC5, WDR5, XPO4, XPO5, XPOT, YARS1, YBX1, YIPF3, YWHAH, ZGPAT, ZMPSTE24, ZNG1A, ZNG1B, ZNG1C, ZNG1E, ZNG1F

Gene set: PMC3446379-bcr3144-S2.XLS-Down-ENSG00000096171
Study: PMC3446379
